DG(18:1n9/0:0/22:2n6)
Homo sapiens, Harmonizome dataset HMDB Metabolites of Enzymes

Link: http://www.hmdb.ca/metabolites/HMDB56207
Set type: metabolite
Association: protein-metabolite associations by manual literature curation
Measurement: association by literature curation

Genes (108):
- PNLIP (pancreatic lipase)
- DGKB (diacylglycerol kinase beta)
- DEF8 (differentially expressed in FDCP 8 homolog)
- ARHGEF28 (Rho guanine nucleotide exchange factor 28)
- LIPF (lipase F, gastric type)
- PRKCI (protein kinase C iota)
- PLCB3 (phospholipase C beta 3)
- PLCZ1 (phospholipase C zeta 1)
- CDIPT (CDP-diacylglycerol--inositol 3-phosphatidyltransferase)
- TRPC3 (transient receptor potential cation channel subfamily C member 3)
- VAV3 (vav guanine nucleotide exchange factor 3)
- ARAF (A-Raf proto-oncogene, serine/threonine kinase)
- TNS2 (tensin 2)
- DGKD (diacylglycerol kinase delta)
- SLC27A1 (solute carrier family 27 member 1)
- PLEKHM3 (pleckstrin homology domain containing M3)
- RASSF1 (Ras association domain family member 1)
- UNC13A (unc-13 homolog A)
- KSR2 (kinase suppressor of ras 2)
- PNLIPRP1 (pancreatic lipase related protein 1)
- ROCK2 (Rho associated coiled-coil containing protein kinase 2)
- PLEKHM1 (pleckstrin homology and RUN domain containing M1)
- PNPLA3 (patatin like domain 3, 1-acylglycerol-3-phosphate O-acyltransferase)
- RASGRP1 (RAS guanyl releasing protein 1)
- PRKD1 (protein kinase D1)
- MOGAT3 (monoacylglycerol O-acyltransferase 3)
- PLCH1 (phospholipase C eta 1)
- DAGLB (diacylglycerol lipase beta)
- PLCE1 (phospholipase C epsilon 1)
- LIPG (lipase G, endothelial type)
- PLCD4 (phospholipase C delta 4)
- UNC13B (unc-13 homolog B)
- DGKH (diacylglycerol kinase eta)
- RAF1 (Raf-1 proto-oncogene, serine/threonine kinase)
- AWAT1 (acyl-CoA wax alcohol acyltransferase 1)
- PLPP3 (phospholipid phosphatase 3)
- PRKCH (protein kinase C eta)
- ARHGAP45 (Rho GTPase activating protein 45)
- DGAT1 (diacylglycerol O-acyltransferase 1)
- PLCB4 (phospholipase C beta 4)
- PNLIPRP2 (pancreatic lipase related protein 2 (gene/pseudogene))
- DGKI (diacylglycerol kinase iota)
- ARHGEF2 (Rho/Rac guanine nucleotide exchange factor 2)
- PGS1 (phosphatidylglycerophosphate synthase 1)
- PCYT1A (phosphate cytidylyltransferase 1A, choline)
- CDS1 (CDP-diacylglycerol synthase 1)
- DGAT2L6 (diacylglycerol O-acyltransferase 2 like 6)
- TRPC7 (transient receptor potential cation channel subfamily C member 7)
- MOGAT2 (monoacylglycerol O-acyltransferase 2)
- PRKCA (protein kinase C alpha)
- MOGAT1 (monoacylglycerol O-acyltransferase 1)
- PNLIPRP3 (pancreatic lipase related protein 3)
- PNPLA4 (patatin like domain 4, phospholipase and triacylglycerol lipase)
- SGMS1 (sphingomyelin synthase 1)
- PITPNM1 (phosphatidylinositol transfer protein membrane associated 1)
- PRKCE (protein kinase C epsilon)
- DGKQ (diacylglycerol kinase theta)
- CDC42BPB (CDC42 binding protein kinase beta)
- AWAT2 (acyl-CoA wax alcohol acyltransferase 2)
- ROCK1 (Rho associated coiled-coil containing protein kinase 1)
- BRAF (B-Raf proto-oncogene, serine/threonine kinase)
- DAGLA (diacylglycerol lipase alpha)
- UNC13C (unc-13 homolog C)
- PRKD2 (protein kinase D2)
- CIT (citron rho-interacting serine/threonine kinase)
- LIPC (lipase C, hepatic type)
- PRKCQ (protein kinase C theta)
- GAL3ST1 (galactose-3-O-sulfotransferase 1)
- RAPGEF2 (Rap guanine nucleotide exchange factor 2)
- CDC42BPG (CDC42 binding protein kinase gamma)
- PRKD3 (protein kinase D3)
- SGMS2 (sphingomyelin synthase 2)
- MYO9B (myosin IXB)
- RASGRP2 (RAS guanyl releasing protein 2)
- VAV2 (vav guanine nucleotide exchange factor 2)
- DGKK (diacylglycerol kinase kappa)
- DGKA (diacylglycerol kinase alpha)
- LPL (lipoprotein lipase)
- PLCD3 (phospholipase C delta 3)
- ARHGAP29 (Rho GTPase activating protein 29)
- TRPC6 (transient receptor potential cation channel subfamily C member 6)
- PLCG1 (phospholipase C gamma 1)
- DGAT2 (diacylglycerol O-acyltransferase 2)
- LIPE (lipase E, hormone sensitive type)
- PLCG2 (phospholipase C gamma 2)
- CDS2 (CDP-diacylglycerol synthase 2)
- PRKCB (protein kinase C beta)
- PRKCZ (protein kinase C zeta)
- AGK (acylglycerol kinase)
- CHPT1 (choline phosphotransferase 1)
- CDC42BPA (CDC42 binding protein kinase alpha)
- RASGRP4 (RAS guanyl releasing protein 4)
- PLPP2 (phospholipid phosphatase 2)
- PLCB2 (phospholipase C beta 2)
- GMIP (GEM interacting protein)
- CEL (carboxyl ester lipase)
- PLCH2 (phospholipase C eta 2)
- AKAP13 (A-kinase anchoring protein 13)
- DGKG (diacylglycerol kinase gamma)
- PLCB1 (phospholipase C beta 1)
- PLCD1 (phospholipase C delta 1)
- PRKCG (protein kinase C gamma)
- PLPP1 (phospholipid phosphatase 1)
- PNPLA2 (patatin like domain 2, triacylglycerol lipase)
- PRKCD (protein kinase C delta)
- DGKE (diacylglycerol kinase epsilon)
- STAC3 (SH3 and cysteine rich domain 3)
- KSR1 (kinase suppressor of ras 1)
